# eosinophil degranulation

Organism: Macaca mulatta
Source: Gene Ontology annotations
Aspect: biological process
Evidence codes: IEA electronic annotation; ISS sequence or structural similarity

The regulated exocytosis of secretory granules containing preformed mediators such as major basic protein, eosinophil peroxidase, and eosinophil cationic protein by an eosinophil.

Genes annotated directly (3):
- CCL3 (chemokine (C-C motif) ligand 3): involved in, ISS
- FCER1A (Fc epsilon receptor Ia): involved in, IEA
- VAMP7 (vesicle associated membrane protein 7): involved in, IEA

Identifier: GO:0043308
Synonyms: eosinophil granule exocytosis
Parent terms: is a leukocyte degranulation; part of eosinophil activation involved in immune response; part of eosinophil mediated immunity
